Organism: Homo sapiens
Source: Enrichr library DisGeNET
Set type: genes associated with a disease
Resource: https://www.disgenet.org

Genes (3142):
SEPTIN4, SEPTIN6, MARCHF8, SEPTIN9, A2M, ABCA1, ABCA2, ABCA4, ABCB1, ABCB6, ABCC1, ABCC10, ABCC2, ABCC3, ABCC4, ABCG1, ABCG2, ABCG4, ABCG5, ABHD2, ABL1, ABL2, ABO, ACACA, ACAT1,
ACE, ACKR3, ACLY, ACO2, ACOX3, ACOXL, ACP1, ACP3, ACSL3, ACSL4, ACTB, ACTC1, ACTR2, ACVR1, ADA, ADAM10, ADAM15, ADAM17, ADAM19, ADAM8, ADAM9, ADAMTS1, ADAMTS13, ADAR, ADCYAP1,
ADCYAP1R1, ADGRA2, ADGRE5, ADI1, ADIPOQ, ADIPOR1, ADIPOR2, ADM, ADNP, ADRA1D, ADRB2, AFAP1, AFM, AGAP2, AGER, AGFG1, AGK, AGO2, AGR2, AGR3, AGT, AGTR1, AGTR2, AHR, AHSA1,
AIC, AICDA, AIFM1, AIM2, AIMP2, AIP, AJUBA, AK6, AKAP1, AKAP12, AKAP13, AKIRIN2, AKR1A1, AKR1C2, AKR1C3, AKR1C4, AKR1E2, AKT1, AKT2, AKT3, ALAD, ALAS1, ALCAM, ALDH1A1, ALDH1A2,
ALDH1A3, ALDH3A1, ALDH7A1, ALK, ALKBH1, ALKBH3, ALKBH7, ALOX12, ALOX15, ALOX15B, ALOX5, ALPI, AMACR, AMD1, AMELX, AMH, AMPD1, ANG, ANGPT1, ANGPT2, ANGPTL2, ANGPTL4, ANIB1, ANKHD1, ANKRD44,
ANKRD44-IT1, ANO7, ANOS1, ANP32A, ANP32CP, ANP32D, ANPEP, ANTXR2, ANXA1, ANXA2, ANXA3, ANXA5, ANXA6, ANXA7, AOX1, AP1S2, APAF1, APBB3, APC, APEX1, APOA1, APOA5, APOBEC3F, APOD, APOE,
APOL3, APP, APPL1, APRT, AQP1, AQP3, AQP5, AR, AREG, ARF1, ARFGAP3, ARG1, ARG2, ARHGAP1, ARHGAP21, ARHGAP24, ARHGDIA, ARHGEF1, ARHGEF12, ARHGEF2, ARHGEF26, ARHGEF7, ARIH1, ARL11, ARMC2,
ARMH1, ARNT, ARR3, ARRB2, ARSL, ARVCF, ASAH1, ASAP1, ASCC1, ASCC2, ASPM, ASPN, ASS1, ATAD2, ATF2, ATF3, ATF6, ATG5, ATG7, ATM, ATN1, ATP12A, ATP6AP1, ATP6V1F, ATP7B,
ATPAF1, ATRIP, AURKA, AURKB, AXIN1, AXIN2, AXL, AZGP1, B2M, B3GNT2, BAD, BAG1, BAG3, BAG5, BAK1, BAX, BAZ2A, BBC3, BBS2, BCAR1, BCAS2, BCAT1, BCL10, BCL2, BCL2A1,
BCL2L1, BCL2L10, BCL2L11, BCL2L14, BCL3, BCO1, BDNF, BECN1, BGLAP, BGN, BHLHE22, BID, BIK, BIN1, BIRC2, BIRC3, BIRC5, BIRC6, BLID, BLM, BLTP2, BMAL1, BMI1, BMP1, BMP10,
BMP2, BMP3, BMP4, BMP6, BMP7, BMPR1A, BMPR2, BMS1, BMX, BNIP2, BNIP3, BNIP3L, BOLL, BPY2, BRAF, BRCA1, BRCA2, BRCA3, BRD2, BRD4, BRD7, BRD8, BRF1, BRIP1, BSG,
BTF3P11, BTG1, BTG2, BTG3, BTK, BTNL2, BTRC, BUB1, BUD13, C1orf52, C1orf87, CA9, CACNA2D2, CAD, CADM2, CADM4, CALCA, CALCR, CALD1, CALM1, CALM2, CALM3, CALR, CAMK2N1, CAMKK2,
CAMKMT, CAMP, CAND1, CANT1, CAP1, CAPN2, CAPNS1, CAPS, CAPZB, CARM1, CASC17, CASC19, CASC8, CASP1, CASP10, CASP2, CASP3, CASP5, CASP7, CASP8, CASP9, CASR, CAT, CAV1, CAVIN1,
CBFA2T2, CBFB, CBLL2, CBR1, CBR3-AS1, CBS, CBX1, CBX2, CBX3, CBX4, CBX5, CBX7, CCAR1, CCAR2, CCDC62, CCHCR1, CCK, CCKBR, CCL19, CCL2, CCL20, CCL25, CCL5, CCN1, CCN3,
CCN6, CCNA1, CCNA2, CCNB1, CCND1, CCND2, CCND3, CCNE2, CCNG1, CCNK, CCR1, CCR2, CCR5, CCR6, CCR7, CCR9, CD14, CD151, CD177, CD200R1, CD24, CD274, CD276, CD302, CD33,
CD3E, CD40, CD40LG, CD44, CD46, CD47, CD48, CD53, CD59, CD69, CD82, CD83, CD9, CD99, CDC123, CDC25A, CDC25B, CDC25C, CDC27, CDC37, CDC42, CDC6, CDC73, CDCP1, CDH1,
CDH10, CDH11, CDH17, CDH2, CDH3, CDK1, CDK19, CDK2, CDK2AP1, CDK4, CDK5, CDK5R1, CDK6, CDK7, CDK8, CDK9, CDKAL1, CDKN1A, CDKN1B, CDKN1C, CDKN2A, CDKN2B, CDKN2B-AS1, CDKN3, CDR1-AS,
CDX2, CEACAM1, CEACAM5, CEACAM6, CEBPA, CEBPB, CEBPD, CELSR1, CELSR3, CEMIP2, CENPE, CENPF, CEP55, CEP57, CERS2, CETN1, CFAP97, CFL1, CFLAR, CFTR, CGA, CHAF1A, CHD1, CHD8, CHEK1,
CHEK2, CHGA, CHKA, CHMP3, CHPT1, CHRM3, CHST3, CHUK, CIB1, CIB2, CIP2A, CIRBP, CISH, CKAP4, CLCA2, CLCN3, CLDN11, CLDN3, CLDN4, CLDN8, CLEC10A, CLOCK, CLSTN1, CLTC, CLU,
CLUH, CLVS1, CMA1, CMPK1, CMPK2, CNN2, CNNM2, CNR1, CNTN1, COASY, COL11A2, COL18A1, COL4A1, COL4A3, COL6A1, COMMD1, COMMD3-BMI1, COMT, COX5A, COX8A, CPA3, CPA4, CPD, CPN1, CPOX,
CPSF4, CPT1A, CPT2, CRABP2, CRACD, CRAT, CRBN, CREB1, CREB3, CREB3L4, CREBBP, CREBRF, CREM, CRH, CRHR1, CRIM1, CRIPTO, CRIPTO3, CRISP2, CRISP3, CRK, CRKL, CRP, CRTC2, CRY1,
CRY2, CRYBG1, CRYGD, CRYZ, CSF1R, CSF2, CSF3, CSHL1, CSK, CSMD1, CSNK1E, CSNK2A1, CSNK2A2, CSRP1, CSRP3, CST3, CST6, CSTA, CTAG1A, CTAG1B, CTBP1, CTBP1-AS, CTBP2, CTBS, CTCF,
CTLA4, CTNNB1, CTNNBL1, CTNND1, CTNND2, CTRL, CTSB, CTSD, CTSE, CTSH, CTSK, CTSL, CTSZ, CTTN, CUL4A, CUX1, CUZD1, CX3CL1, CX3CR1, CXADR, CXADRP1, CXCL1, CXCL12, CXCL13, CXCL14,
CXCL16, CXCL5, CXCL8, CXCL9, CXCR1, CXCR2, CXCR3, CXCR4, CXCR5, CXCR6, CXorf66, CYB5R2, CYGB, CYP11A1, CYP17A1, CYP19A1, CYP1A1, CYP1A2, CYP1B1, CYP24A1, CYP27A1, CYP27B1, CYP2B6, CYP2D6, CYP2E1,
CYP2R1, CYP3A4, CYP3A43, CYP3A5, CYP4F3, CYP4F8, CYP7B1, DAB2, DAB2IP, DACH1, DAG1, DAPK3, DAXX, DBI, DBN1, DCAF1, DCAF12, DCAF6, DCC, DCD, DCDC2, DCK, DCLRE1C, DCN, DCTN4,
DCTN6, DCXR, DDC, DDIT3, DDIT4, DDR1, DDR2, DDX19B, DDX5, DDX52, DDX53, DDX56, DECR1, DEFB1, DEFB104A, DEFB104B, DEK, DEPDC1, DGAT1, DGKK, DGKZ, DHCR24, DHCR7, DHDDS, DHRS7,
DHRS9, DHS, DIABLO, DIAPH3, DIRAS3, DKC1, DKK1, DKK3, DLC1, DLEC1, DLG5, DLGAP5, DLL4, DLST, DLX1, DMBT1, DMRT3, DNAH5, DNAH8, DNASE1, DNER, DNM1L, DNM2, DNMT1, DNMT3B,
DNTT, DOC2A, DOHH, DONSON, DPP4, DPT, DPYSL3, DRAIC, DRG1, DSC2, DSC3, DSG2, DSPP, DST, DTYMK, DUOX1, DUSP1, DUSP16, DUSP2, DUSP26, DUSP3, DVL2, DYNLL1, DYRK1B, E2F1,
E2F2, E2F3, E2F4, E2F6, EAF2, EBAG9, EBF2, EBI3, EBNA1BP2, EBP, ECE1, ECPAS, EDN1, EDNRA, EDNRB, EEF1A1, EEF1A2, EEF1B2P2, EEFSEC, EFCAB13, EFEMP1, EFEMP2, EFNA1, EFNA2, EFS,
EGF, EGFR, EGLN2, EGLN3, EGR1, EGR3, EHBP1, EHF, EIF2S1, EIF3B, EIF3H, EIF4E, EIF4EBP1, EIF5A, ELAC1, ELAC2, ELANE, ELAVL1, ELAVL2, ELF3, ELFN1-AS1, ELK1, ELK4, ELL, ELOC,
ELOVL7, EMB, EML4, EMP1, EMP2, EMSY, EN2, ENDOD1, ENDOG, ENG, ENO1, ENO2, ENPEP, ENPP1, ENPP2, ENTPD5, EP300, EPAS1, EPB41L3, EPB41L4B, EPCAM, EPHA2, EPHA3, EPHA4, EPHA5,
EPHA6, EPHA7, EPHA8, EPHB2, EPHB4, EPHB6, EPHX1, EPHX2, EPHX3, EPO, EPOR, EPS8L3, ERBB2, ERBB3, ERCC1, ERCC2, ERCC3, ERCC4, ERCC5, EREG, ERG, ERGIC1, ERGIC2, ERRFI1, ERV3-1,
ERVH-4, ERVK-15, ERVK-18, ERVK-20, ERVK-5, ERVW-1, ESCO1, ESR1, ESR2, ESRRB, ETS1, ETS2, ETV1, ETV4, ETV5, ETV6, EVX1, EXO1, EXOC4, EZH1, EZH2, EZR, F11, F13A1, F13B,
F2R, F2RL1, F2RL2, F2RL3, F3, FAAH, FABP4, FABP5, FADD, FALEC, FAM110B, FAM13C, FAP, FARP2, FAS, FASLG, FASN, FASTK, FASTKD2, FAT1, FBLN1, FBRS, FBXO8, FBXW7, FCGBP,
FCGR1A, FCGR1CP, FCGR2A, FCGR2B, FCGR2C, FDFT1, FDPS, FEN1, FER, FERMT2, FGF1, FGF10, FGF11, FGF13, FGF17, FGF19, FGF2, FGF23, FGF7, FGF8, FGF9, FGFR1, FGFR2, FGFR3, FGFR4,
FH, FHIT, FHL1, FHL2, FILIP1L, FKBP4, FKBP5, FLI1, FLII, FLNA, FLNC, FLOT2, FLT1, FLT3LG, FLT4, FLVCR1, FN1, FNDC3A, FOLH1, FOLH1B, FOS, FOSB, FOSL1, FOXA1, FOXA2,
FOXC1, FOXD1, FOXD2, FOXF1, FOXF2, FOXH1, FOXK1, FOXM1, FOXN1, FOXO1, FOXO3, FOXO4, FOXP1, FOXP2, FOXP3, FOXP4, FRA16D, FRA7G, FRK, FRS2, FRS3, FRY, FSCN1, FSD1, FSD1L,
FSHR, FST, FSTL1, FTO, FUS, FUT1, FUT4, FUT6, FUT8, FXR1, FXYD3, FYN, FZD4, FZD8, GAB1, GABARAPL1, GABPA, GABRE, GAD1, GADD45A, GADD45B, GADD45G, GADD45GIP1, GAGE12F, GAGE12G,
GAGE12I, GAGE7, GALNT3, GAPDH, GAS1, GAS5, GAS6, GATA1, GATA2, GATA3, GATAD2B, GATM, GBP1, GBX1, GBX2, GC, GCG, GCLC, GCLM, GCNT1, GCNT2, GCOM1, GDE1, GDF15, GDF2,
GDF9, GDNF, GEM, GEMIN4, GER, GFI1, GGCT, GGN, GGTLC1, GH1, GHR, GHRH, GHRHR, GHRL, GHS, GHSR, GINS1, GIPC1, GIT1, GJA1, GJA8, GJB1, GJB2, GKN2, GLB1,
GLCE, GLI1, GLI2, GLIPR1, GNA12, GNA13, GNAS, GNB3, GNE, GNL3, GNL3L, GNMT, GNRH1, GNRH2, GNRHR, GOLM1, GOLPH3, GOLPH3L, GORASP1, GOT1, GPER1, GPNMB, GPR137, GPR158, GPR162,
GPR39, GPR68, GPRC5A, GPRC6A, GPS2, GPX1, GPX2, GPX3, GPX4, GRAP2, GREB1, GRHL1, GRHL2, GRK2, GRK3, GRK5, GRM1, GRM7, GRM7-AS2, GRN, GRP, GRPR, GSK3A, GSK3B, GSM1,
GSN, GSR, GSTA1, GSTK1, GSTM1, GSTM2, GSTM3, GSTP1, GSTT1, GTF2H1, GTF2H2, GTF2H3, GTF2H4, GTF2H5, GTF2I, GTF3A, GZMB, H1-1, H19, H2AX, H2AZ1, H4C12, HAAO, HADHB, HAMP,
HAP1, HARS1, HAS3, HAVCR2, HBEGF, HBP1, HCRT, HCRTR1, HCRTR2, HDAC1, HDAC2, HDAC4, HDAC6, HDAC9, HDGF, HECTD2, HERPUD1, HES1, HES5, HES6, HEXIM1, HEY, HEY1, HEY2, HEYL,
HFE, HGF, HGFAC, HIC1, HIF1A, HIF1AN, HIP1, HIPK2, HIVEP1, HK1, HK2, HLA-A, HLA-B, HLA-C, HLA-DRB1, HMGA1, HMGA2, HMGB1, HMGCR, HMGN2P46, HMGN5, HMMR, HMOX1, HNF1A, HNF1B,
HNF4A, HNRNPA1, HNRNPA2B1, HNRNPC, HNRNPDL, HNRNPK, HNRNPL, HOOK2, HOOK3, HOTAIR, HOXA13, HOXA9, HOXB13, HOXB@, HOXC6, HOXC8, HOXC@, HOXD3, HP, HPC3, HPCA, HPCX, HPD, HPGD, HPGDS,
HPN, HPR, HPRT1, HPSE, HRAS, HRK, HSD11B1L, HSD11B2, HSD17B1, HSD17B11, HSD17B12, HSD17B13, HSD17B2, HSD17B3, HSD17B4, HSD17B6, HSD17B7, HSD3B1, HSD3B2, HSF1, HSF2, HSP90AA1, HSP90B2P, HSPA14, HSPA1A,
HSPA1B, HSPA2, HSPA4, HSPA5, HSPA6, HSPA7, HSPA8, HSPA9, HSPB1, HSPB2, HSPB3, HSPB8, HSPBAP1, HSPD1, HSPG2, HTATIP2, HTC2, HTR3B, HYAL1, IAPP, IARS1, IBSP, ICA1, ICAM1, ICAM4,
ICAM5, ID1, ID2, ID3, ID4, IDH1, IFI16, IFI27, IFI44, IFIH1, IFNA1, IFNA13, IFNA2, IFNB1, IFNG, IGF1, IGF1R, IGF2, IGF2-AS, IGF2R, IGFBP1, IGFBP2, IGFBP3, IGFBP4, IGFBP5,
IGFBP6, IGFBP7, IGSF8, IK, IKBKB, IKZF5, IL10, IL11, IL11RA, IL12A, IL13, IL13RA2, IL15, IL15RA, IL16, IL17A, IL17D, IL17RA, IL17RC, IL17RD, IL18, IL18BP, IL18R1, IL1A, IL1B,
IL1RN, IL2, IL24, IL27, IL27RA, IL2RA, IL32, IL4, IL4I1, IL4R, IL5, IL6, IL6ST, IL7, IL9, ILK, IMMT, IMP3, IMPACT, INF2, ING3, ING4, INHA, INHBA, INO80B,
INPP4B, INS, INSL3, INSR, INTS6, IPO7, IQGAP2, IRAK1, IRAK4, IRF1, IRF2, IRF9, IRS1, IRS2, IRX4, IRX4-DT, IRX5, ISG20, ISYNA1, ITGA2, ITGA3, ITGA5, ITGA6, ITGAM, ITGAV,
ITGB1, ITGB3BP, ITK, ITPR1, ITPR2, ITPR3, JAG1, JAK1, JAK2, JAZF1, JPT1, JTB, JUN, JUNB, JUND, KAT2B, KAT5, KAT8, KCNA3, KCNA5, KCND3, KCNH1, KCNH2, KCNH4, KCNH7,
KCNH8, KCNK2, KCNMA1, KCNN3, KCNN4, KDM1A, KDM3A, KDM3B, KDM4A, KDM4B, KDM4C, KDM5B, KDM5D, KDM6A, KDM6B, KDR, KHDRBS1, KIF14, KIF22, KIF2A, KIF2B, KIF3A, KIT, KLB, KLF12,
KLF4, KLF5, KLF6, KLF8, KLF9, KLK1, KLK10, KLK11, KLK12, KLK13, KLK14, KLK15, KLK2, KLK3, KLK4, KLK5, KLK6, KLK7, KLKP1, KLLN, KLRC4-KLRK1, KLRG2, KLRK1, KMT2A, KMT5A,
KNG1, KPNA2, KPNA4, KRAS, KRIT1, KRT18, KRT19, KRT7, KRT8, L1CAM, LAMB1, LAMC1, LAMC2, LANCL1, LAPTM4B, LARGE2, LARP1, LARP6, LASP1, LAT, LATS2, LBX1, LCN2, LCOR, LCP1,
LCT, LDAH, LDHA, LDHB, LDLR, LDLRAD1, LEF1, LEP, LEPR, LGALS1, LGALS3, LGALS3BP, LGALS4, LGALS7, LGALS7B, LGALS8, LGMN, LGR4, LHCGR, LIF, LILRA3, LILRB1, LIMA1, LIMK1, LIN28A,
LIN28B, LINC00506, LINC00963, LINC01162, LINC01194, LINC01564, LINC02210-CRHR1, LMLN, LMNA, LMO2, LMTK2, LMTK3, LOC100288966, LOC102724197, LOC107984148, LONP1, LOX, LPA, LPAR1, LPAR3, LPCAT1, LPCAT2, LPIN2, LPL, LPP,
LPXN, LRAT, LRATD2, LRIG1, LRP1, LRP2, LRP5, LRPAP1, LRPPRC, LRRC26, LRRC4, LRRC59, LRWD1, LSM1, LTA, LTA4H, LTB4R2, LTBR, LTF, LXN, LY6E, LYN, LYPD5, LYVE1, LZTS1,
LZTS2, M6PR, MACIR, MAGEA11, MAGEA3, MAGEC1, MAGEC2, MAGED1, MAGT1, MAK, MAK16, MALAT1, MAN2C1, MANSC1, MAOA, MAP1LC3B, MAP1S, MAP2K1, MAP2K4, MAP2K5, MAP2K7, MAP3K1, MAP3K11, MAP3K5, MAP3K7,
MAP3K8, MAPK1, MAPK14, MAPK3, MAPK7, MAPK8, MAPK8IP2, MAPK9, MAPKAPK2, MARCKSL1, MARCO, MARK2, MASP1, MAT1A, MAU2, MB, MBD2, MBL2, MBP, MBTPS1, MBTPS2, MC1R, MCAM, MCAT, MCC,
MCCC2, MCL1, MCM2, MCM5, MCM7, MCPH1, MCTS1, MDC1, MDC1-AS1, MDH2, MDK, MDM2, MDM4, MEAF6, MECOM, MED1, MED12, MED15, MED17, MED19, MED28, MEG3, MEIS1, MEIS2, MELK,
MEN1, MERTK, MET, MEX3D, MFN1, MFN2, MGAT1, MGAT4C, MGLL, MGMT, MIB1, MICA, MICAL2, MID1, MIEN1, MIF, MIR100, MIR106B, MIR107, MIR10B, MIR122, MIR124-2, MIR124-3, MIR1256, MIR125B2,
MIR126, MIR1260B, MIR128-1, MIR1290, MIR1296, MIR1307, MIR130A, MIR130B, MIR132, MIR133B, MIR135A1, MIR135B, MIR137, MIR139, MIR141, MIR143, MIR144, MIR145, MIR146A, MIR146B, MIR148A, MIR151A, MIR152, MIR154, MIR155,
MIR15A, MIR16-1, MIR17, MIR17HG, MIR181A2, MIR182, MIR183, MIR185, MIR186, MIR187, MIR188, MIR190A, MIR191, MIR193B, MIR195, MIR198, MIR199A1, MIR199A2, MIR199B, MIR19A, MIR200A, MIR200B, MIR200C, MIR203A, MIR204,
MIR205, MIR206, MIR208A, MIR20A, MIR21, MIR210, MIR212, MIR22, MIR221, MIR222, MIR223, MIR224, MIR23A, MIR23B, MIR25, MIR26B, MIR27A, MIR27B, MIR2909, MIR296, MIR29A, MIR29B1, MIR29B2, MIR29C, MIR302B,
MIR30A, MIR30C1, MIR30C2, MIR30D, MIR31, MIR32, MIR320A, MIR323A, MIR330, MIR331, MIR33A, MIR340, MIR345, MIR34A, MIR34B, MIR34C, MIR361, MIR370, MIR371A, MIR372, MIR373, MIR374B, MIR375, MIR376C, MIR377,
MIR378A, MIR383, MIR409, MIR421, MIR424, MIR4295, MIR449A, MIR449B, MIR452, MIR455, MIR4723, MIR483, MIR485, MIR488, MIR494, MIR499A, MIR500A, MIR502, MIR511, MIR539, MIR543, MIR573, MIR574, MIR590, MIR605,
MIR612, MIR615, MIR616, MIR628, MIR642A, MIR648, MIR650, MIR663A, MIR675, MIR708, MIR765, MIR802, MIR875, MIR887, MIR888, MIR940, MIR96, MIR99A, MIRLET7B, MIRLET7C, MIRLET7D, MKI67, MLH1, MLIP, MLPH,
MLRL, MLST8, MLXIPL, MME, MMEL1, MMP1, MMP11, MMP13, MMP14, MMP16, MMP2, MMP26, MMP3, MMP7, MMP9, MMRN1, MNS16A, MOAP1, MOB3B, MOK, MPO, MRC1, MRC2, MRPL28, MRPL41,
MRTFA, MS4A8, MSC, MSH2, MSH3, MSH4, MSH5, MSH6, MSMB, MSMP, MSN, MSR1, MST1, MST1R, MT-ATP6, MT-CO1, MT-CO2, MT-ND6, MT1A, MT1DP, MT1G, MT1X, MT2A, MT3, MTA1,
MTAP, MTCO2P12, MTDH, MTFMT, MTG1, MTHFD1, MTHFR, MTNAP1, MTOR, MTR, MTRR, MTSS1, MTTP, MTUS1, MTX1, MUC1, MUC2, MUC4, MUC5B, MUC6, MUL1, MUTYH, MVP, MX1, MXD1,
MXI1, MYB, MYBBP1A, MYC, MYCN, MYDGF, MYH11, MYH2, MYH6, MYLK, MYO1C, MYO1E, MYO6, MZB1, MZF1, NAA10, NAA16, NAAA, NAALADL2, NAB2, NAIP, NANOG, NANOGP8, NAP1L1, NAT1,
NAT2, NBN, NCAM1, NCAPD3, NCF1, NCOA1, NCOA2, NCOA3, NCOA4, NCOA6, NCOR1, NCOR2, NDRG1, NDRG2, NDRG3, NDUFA13, NDUFB2, NDUFB6, NEAT1, NEDD4, NEDD4L, NEDD9, NEFH, NEK10, NELFE,
NELL2, NEU1, NEU3, NEURL1, NEUROD1, NFATC1, NFE2L2, NFIB, NFKB1, NFKB2, NFKBIA, NFYA, NGF, NGFR, NID1, NIPSNAP1, NKX2-5, NKX3-1, NLK, NLN, NLRP1, NLRP2, NLRP3, NME1, NOB1,
NODAL, NOG, NOLC1, NOS1, NOS2, NOS3, NOTCH1, NOTCH3, NOTCH4, NOX1, NOX5, NPAS2, NPBWR1, NPEPPS, NPL, NPM1, NPR1, NPY, NQO1, NQO2, NR0B1, NR0B2, NR1H2, NR1H3, NR1H4,
NR1I2, NR1I3, NR2C1, NR2C2, NR2F2, NR3C1, NR4A1, NR4A2, NR4A3, NR5A1, NR5A2, NR6A1, NRBP1, NRF1, NRG4, NRGN, NRP1, NRP2, NSD1, NSD2, NT5E, NTN1, NTRK1, NTRK2, NTRK3,
NTS, NTSR1, NUCB2, NUDCD1, NUF2, NUP214, NUP62, NUSAP1, NWD1, NXT1, OAS1, OAS2, OAS3, OAZ1, OBI1, OBP2A, OCM, ODC1, OGG1, OGT, OLFM4, OLR1, ONECUT2, OPN1LW, OPN4,
OPRM1, OPRPN, OPTN, OR51E1, OR51E2, ORAI1, ORAI3, OSCP1, OSM, OSR1, OXT, P2RX7, P2RY1, P2RY2, P3H4, P4HA1, PA2G4, PABPC1, PABPC1P10, PADI2, PAEP, PAG1, PAGE1, PAGE4, PAK1,
PAK4, PAK6, PALB2, PALM2AKAP2, PAM, PAOX, PAQR7, PARD3, PARK7, PARM1, PARP1, PARP2, PART1, PATE1, PAWR, PAX2, PAX6, PBK, PBOV1, PBX1, PBX3, PCA3, PCAP, PCAT1, PCAT19,
PCAT2, PCAT29, PCAT4, PCAT5, PCBP1, PCBP4, PCDH8, PCDHA1, PCDHA2, PCDHA3, PCDHA4, PCDHA5, PCDHA6, PCDHA7, PCDHGA1, PCDHGA2, PCGEM1, PCGF2, PCLAF, PCNA, PCNT, PCOTH, PCSK6, PCYT1A, PCYT1B,
PDCD1, PDCD10, PDCD4, PDE4A, PDE4D, PDGFB, PDGFD, PDGFRA, PDGFRB, PDIA3, PDIK1L, PDK1, PDLIM2, PDLIM4, PDLIM5, PDLIM7, PDPK1, PDZD2, PEBP1, PECAM1, PEDS1, PEDS1-UBE2V1, PEG10, PELP1, PENK,
PER1, PER2, PER3, PEX14, PFKFB4, PFN1, PGC, PGF, PGK1, PGR, PGR-AS1, PHB1, PHF21B, PHF8, PHLPP1, PHLPP2, PI16, PIAS1, PIAS3, PIAS4, PICK1, PIF1, PIK3C2B, PIK3CA, PIK3CB,
PIK3CD, PIK3CG, PIK3R1, PIK3R2, PIK3R3, PIM1, PIM2, PIN1, PINX1, PIP, PITX1, PITX2, PKD1, PKD1L3, PKD3, PKHD1, PKIB, PKLR, PKM, PKN1, PKP1, PLA2G10, PLA2G1B, PLA2G2A, PLA2G4A,
PLA2G6, PLA2G7, PLA2R1, PLAAT1, PLAC8, PLAG1, PLAT, PLAU, PLAUR, PLB1, PLCG1, PLCL1, PLEKHF1, PLEKHH3, PLG, PLK1, PLK3, PLK4, PLRG1, PLXNA2, PLXNB1, PMAIP1, PMEL, PMEPA1, PML,
PMS1, PMS2, PNO1, PNP, PNPLA2, PODXL, POLB, POLD3, POLDIP2, POLG, POLI, POLL, POLR2A, PON1, POTED, POTEF, POU2F1, POU2F2, POU4F1, POU4F3, POU5F1, POU5F1B, PPARA, PPARD, PPARG,
PPARGC1A, PPFIBP2, PPIA, PPID, PPIG, PPM1A, PPP1CB, PPP1R12A, PPP1R12C, PPP1R13B, PPP1R13L, PPP1R1A, PPP1R2, PPP1R2C, PPP1R8, PPP2CA, PPP2R2C, PPP3CA, PPP5C, PPRC1, PPT1, PRAC1, PRAC2, PRAP1, PRDM2,
PRDX1, PRDX2, PRDX3, PRDX4, PRDX5, PRDX6, PREX1, PRF1, PRG2, PRH1, PRH2, PRKAA1, PRKAA2, PRKAB1, PRKACA, PRKAR1A, PRKAR2A, PRKCA, PRKCD, PRKCE, PRKCI, PRKCZ, PRKD1, PRKD3, PRKDC,
PRKN, PRL, PRLR, PRM3, PRMT5, PRNCR1, PROK1, PROM1, PROM2, PROS1, PRRT2, PRRX2, PRSS2, PRSS3, PRSS55, PRSS8, PRUNE2, PRX, PRY, PSAP, PSAT1, PSCA, PSEN2, PSIP1, PSKH1,
PSMA5, PSMB1, PSMB6, PSMB9, PSMC6, PSMD7, PSMD9, PSMG1, PSPC1, PTBP1, PTCH1, PTCRA, PTEN, PTENP1, PTGDS, PTGER1, PTGER2, PTGER3, PTGER4, PTGES, PTGES2, PTGES3, PTGFRN, PTGS1, PTGS2,
PTH, PTHLH, PTK2, PTK2B, PTK6, PTK7, PTMA, PTN, PTOV1, PTP4A1, PTP4A2, PTP4A3, PTPA, PTPN1, PTPN13, PTPN6, PTPN7, PTPRA, PTPRC, PTPRF, PTPRK, PTPRR, PTPRT, PTPRU, PTTG1,
PVT1, PWAR1, PWAR4, PXMP4, PXN, PYCARD, PYCR1, QKI, QRSL1, R3HDM2, RAB1A, RAB27A, RAB27B, RAB3B, RAB3GAP1, RAB5A, RAB6A, RAB8A, RABEPK, RABGEF1, RAC1, RAC2, RAC3, RACK1, RAD21,
RAD23B, RAD51, RAD51B, RAD9A, RAF1, RAG2, RALBP1, RALY, RAMP1, RAN, RAP1A, RAP1GDS1, RAP2A, RAPGEF3, RARA, RARB, RARRES1, RASA1, RASA2, RASGRF1, RASGRP3, RASSF1, RASSF10, RB1, RB1CC1,
RBL1, RBL2, RBM3, RBM45, RBM6, RBMS3, RBP1, RBP4, RBPJ, RCBTB2, RCC1, RCE1, RCHY1, RCN1, RDH11, RDH5, RDX, RECK, RECQL4, REG1A, REG4, RELA, RELB, REN, RENBP,
REPS2, RERE, REST, RET, REXO1, RFX6, RGCC, RGMA, RGN, RGS12, RGS17, RGS2, RHAG, RHBDF2, RHEB, RHO, RHOA, RHOB, RICTOR, RIMS2, RING1, RIPK1, RIPK3, RLN1, RLN2,
RMC1, RMDN1, RMDN2, RMDN3, RMI1, RNASE3, RNASEH2B, RNASEL, RND3, RNF103-CHMP3, RNF14, RNF19A, RNF20, RNF40, RNF41, RNF6, RNH1, RNU6-2, ROBO1, ROCK1, ROCK2, ROR2, RORC, ROS1, RPAIN,
RPE65, RPL13, RPL19, RPL31, RPL36A, RPS2, RPS6, RPS6KA1, RPS6KA2, RPS6KA3, RPS6KB1, RPSA, RRAD, RRAS, RREB1, RRM2, RRM2B, RRS1, RTL10, RUNX1, RUNX2, RUNX3, RXFP1, RXFP2, RXRA,
RYR1, S100A1, S100A11, S100A16, S100A2, S100A4, S100A6, S100A7, S100A8, S100A9, S100B, S1PR5, SAFB, SAI1, SARDH, SARM1, SART3, SAT1, SATB1, SC5D, SCAF1, SCARA3, SCARB1, SCARB2, SCD,
SCFV, SCGB1A1, SCHLAP1, SCIN, SCN11A, SCRIB, SCTR, SDC1, SDF4, SDHAF2, SDK1, SDS, SEC14L1, SEC14L2, SEC23A, SEC62, SEL1L, SELE, SELENBP1, SELENOF, SELENOK, SELENOP, SEM1, SEMA3A, SEMA3B,
SEMA3C, SEMA3E, SEMA3F, SEMA4D, SEMA4F, SEMA6A, SENP1, SERBP1, SERPINA1, SERPINA2, SERPINA3, SERPINA5, SERPINB1, SERPINB2, SERPINB5, SERPINE1, SERPINE2, SERPINF1, SERPINI1, SESN2, SET, SETD2, SETD7, SETDB1, SFN,
SFRP1, SFRP2, SFRP4, SFRP5, SFTPA2, SFTPB, SFXN1, SGCG, SGK1, SGK3, SGO1, SGSM3, SGTA, SH2B1, SH2B2, SH3BP4, SH3GLB2, SHARPIN, SHBG, SHC1, SHH, SHMT1, SHOX2, SHQ1, SHROOM2,
SIAH1, SIAH2, SIDT1, SIGLEC12, SIGMAR1, SIK2, SIM2, SIN3B, SIRT1, SIRT1-AS, SIRT3, SIRT6, SKA3, SKI, SKIL, SKP2, SLC12A9, SLC14A2, SLC15A3, SLC16A1, SLC16A10, SLC16A3, SLC16A4, SLC16A7, SLC18A2,
SLC1A5, SLC22A1, SLC22A3, SLC25A18, SLC25A21, SLC25A3, SLC26A8, SLC2A1, SLC2A11, SLC2A12, SLC2A3, SLC2A4, SLC2A4RG, SLC2A5, SLC2A6, SLC2A9, SLC30A1, SLC30A4, SLC31A1, SLC33A1, SLC35A2, SLC35G1, SLC38A1, SLC39A1, SLC39A4,
SLC39A6, SLC39A9, SLC3A2, SLC43A1, SLC44A4, SLC45A3, SLC47A1, SLC52A1, SLC52A2, SLC5A5, SLC5A6, SLC6A8, SLC7A1, SLC7A10, SLC7A5, SLC7A6, SLC7A7, SLC9A9, SLCO1A2, SLCO1B3, SLCO2B1, SLCO6A1, SLIT2, SLU7, SMAD1,
SMAD2, SMAD3, SMAD4, SMAD7, SMAD9, SMARCA1, SMARCA4, SMARCE1, SMC4, SMO, SMR3B, SMUG1, SMURF1, SMURF2, SMYD3, SNAI1, SNAI2, SNCA, SND1, SNHG1, SNORD116@, SNORD117, SNORD138, SNORD14B, SNORD14C,
SNORD14D, SNORD14E, SNORD15A, SNORD35B, SNORD7, SNRNP70, SNRPN, SNURF, SOAT1, SOCS1, SOCS2, SOCS3, SOD1, SOD2, SOD3, SORT1, SOS1, SOST, SOSTDC1, SOX11, SOX2, SOX4, SOX5, SOX9, SP1,
SPAG11A, SPAG11B, SPAG5, SPAG9, SPAM1, SPANXA1, SPANXA2, SPANXB1, SPANXC, SPANXD, SPARC, SPARCL1, SPATA19, SPATA7, SPDEF, SPG7, SPHK1, SPHK2, SPINK1, SPINT1, SPINT2, SPMAP2, SPOCK1, SPOP, SPP1,
SPRED1, SPRED2, SPRY1, SPRY2, SPRY4-IT1, SPZ1, SQLE, SQSTM1, SRA1, SRC, SRCAP, SRD5A1, SRD5A2, SRD5A3, SREBF1, SREBF2, SRF, SRM, SRRM2, SRSF5, SRSF9, SRY, SSAV1, SSBP2, SSRP1,
SST, SSTR1, SSTR2, SSTR3, SSTR4, SSTR5, SSX2, SSX2B, ST14, ST3GAL1, ST3GAL2, ST6GAL1, ST8SIA4, STAG1, STAR, STARD3, STARD8, STAT1, STAT3, STAT5A, STAT5B, STAT6, STC1, STC2, STEAP1,
STEAP2, STEAP3, STEAP4, STIM1, STK11, STK24, STK25, STK26, STK39, STK4, STMN1, STS, STYK1, SUB1, SUCLG2, SUGP1, SULF2, SULT1A1, SULT1E1, SULT2A1, SULT2B1, SUMO1, SUMO2, SUMO3, SUPT20H,
SUZ12, SV2B, SWAP70, SYBU, SYK, SYNPO2, SYP, SYT1, SYTL1, TAC1, TACC2, TACSTD2, TAF1, TAFAZZIN, TAGLN, TANC1, TAOK3, TAP1, TARP, TAS2R13, TAS2R64P, TAT, TBC1D3, TBC1D3B, TBC1D3C,
TBC1D3D, TBC1D3G, TBC1D9, TBK1, TBL1XR1, TBPL1, TBX1, TBX15, TBX2, TCAF1, TCAF2, TCF12, TCF21, TCF3, TCF4, TCF7, TCF7L2, TCHP, TCN1, TDRD1, TEAD1, TEK, TEP1, TERC, TERF1,
TERF2, TERT, TES, TET2, TEX15, TF, TFAM, TFAP2A, TFF1, TFF3, TFG, TFPI, TFPI2, TFR2, TFRC, TGFA, TGFB1, TGFB1I1, TGFB2, TGFB3, TGFBI, TGFBR1, TGFBR2, TGFBR3, TGM1,
TGM2, TGM4, TH, THADA, THBD, THBS1, THBS2, THOC1, THOP1, THY1, TICAM2, TIGAR, TIMM8A, TIMP1, TIMP2, TIMP3, TIMP4, TINF2, TIPARP, TLE5, TLK1, TLK2, TLN1, TLR1, TLR10,
TLR3, TLR4, TLR6, TLR7, TLR8, TLR9, TM4SF1, TM7SF2, TMBIM4, TMBIM6, TMED10, TMED3, TMED7, TMED7-TICAM2, TMEFF2, TMEM219, TMEM79, TMF1, TMPRSS11D, TMPRSS13, TMPRSS2, TMPRSS6, TMSB15A, TMSB15B, TNC,
TNF, TNFAIP8, TNFRSF10A, TNFRSF10B, TNFRSF10C, TNFRSF10D, TNFRSF11A, TNFRSF11B, TNFRSF12A, TNFRSF1A, TNFRSF25, TNFRSF9, TNFSF10, TNFSF11, TNFSF12, TNFSF12-TNFSF13, TNFSF13B, TNFSF15, TNFSF9, TNK2, TNRC6B, TNS1, TNS3, TNS4, TOP1,
TOP2A, TOP2B, TOPBP1, TOPORS, TP53, TP53AIP1, TP53BP1, TP53COR1, TP53I3, TP63, TP73, TPD52, TPM2, TPO, TPR, TPT1, TPX2, TRAF2, TRAF6, TRAM1, TRAP, TRAP1, TRIB1, TRIB2, TRIB3,
TRIM13, TRIM23, TRIM24, TRIM31, TRIM31-AS1, TRIM37, TRIM44, TRIM59, TRIM68, TRIM8, TRIP10, TRIP4, TRPC1, TRPC3, TRPC4AP, TRPC6, TRPM2, TRPM2-AS, TRPM4, TRPM7, TRPM8, TRPS1, TRPV1, TRPV2, TRPV6,
TRRAP, TSC1, TSC2, TSC22D1, TSG101, TSHZ1, TSHZ3, TSPAN13, TSPAN7, TSPAN8, TSPO, TSPY1, TSPY10, TSPY3, TSPY4, TTC28-AS1, TTC7A, TTLL12, TTN, TTPA, TTTY15, TUBA1B, TUBA1C, TUBB3, TUG1,
TUSC3, TWIST1, TWSG1, TXN, TXNDC5, TXNIP, TXNRD1, TXNRD2, TXNRD3, TYMS, TYR, TYRO3, TYRP1, UBA7, UBASH3B, UBE2C, UBE2L3, UBE2N, UBE2T, UBE2V1, UBE3A, UBIAD1, UCA1, UCHL1, UCN,
UGT1A, UGT1A1, UGT2B15, UGT2B17, UGT2B28, UGT2B7, UHRF1, UNC5B, UNG, UPF1, UPRT, USF2, USP1, USP12, USP12P1, USP14, USP2, USP39, USP7, USP9X, USP9Y, UTS2R, UVRAG, UXT, VAMP3,
VAMP8, VAV3, VCAM1, VCAN, VCL, VCP, VDAC1, VDR, VEGFA, VEGFC, VGLL3, VIM, VIP, VIPR1, VIPR2, VKORC1, VPS36, VPS51, VPS52, VPS53, VSX1, VTA1, VTN, VWDE, WASF1,
WASF3, WASHC5, WDFY2, WDR19, WDR20, WDR48, WDR5, WDR77, WDTC1, WFDC1, WIF1, WIPF1, WLS, WNK1, WNT1, WNT11, WNT3A, WNT5A, WNT7B, WT1, WT1-AS, WWOX, WWP1, WWP2, XAF1,
XAGE1A, XAGE1B, XAGE3, XIAP, XIST, XLOC_007697, XLOC_008559, XLOC_009911, XPA, XPC, XPO1, XPO5, XPR1, XRCC1, XRCC3, XRCC4, XRCC5, XRCC6, XRCC6P5, XRN1, YAP1, YBX1, YIPF6, YWHAH, YWHAZ,
YY1, YY1AP1, ZBED1, ZBTB16, ZBTB38, ZBTB4, ZBTB46, ZBTB7A, ZDHHC14, ZEB1, ZEB1-AS1, ZEB2, ZFHX3, ZFP1, ZFP36, ZFP42, ZFX, ZGPAT, ZHX2, ZKSCAN3, ZMIZ1, ZMYND8, ZNF132, ZNF143, ZNF154,
ZNF185, ZNF217, ZNF266, ZNF32, ZNF322, ZNF398, ZNF410, ZNF451, ZNF652, ZNF683, ZNF783, ZNF875, ZNF92, ZNRD2, ZPR1, ZWINT, ZYX

Gene set: Prostate carcinoma
